Organism: Homo sapiens
Source: ChEA3 tissue library, innate immunity
Content: genes co-expressed with the factor in samples of this tissue

Co-expressed genes (300):
PASK ACTR3C RP11-665C16.1 AC016753.1 RP11-124D2.7 ZNF19 MAP3K15 AC005176.2 ODCP ZNF573 AC009237.8 AP1B1P1 RNF207 MISP BTNL9 ZFR2 RP11-531F16.3 WNT4 EIF4EP1 RP11-266L9.1 CCDC150 TERF1 SLC16A12 RP11-638I2.10 RP11-55J15.2
CFAP418 GAPDHP25 SLC36A3 PEX11A RPSAP45 DNAH9 PHB1P19 SLC7A9 RFTN1P1 BHMT2 SIRT5 RP11-177B4.1 KATNAL2 AC005281.1 C2orf81 RP11-848P1.9 GLB1L3 CFAP57 MPP4 RP11-809N8.5 BRDT TRAPPC2 ARHGAP8 RP11-267J23.4 IMPG2
RP11-392O18.2 FAM227B PNLIPRP1 NUGGC ZNF568 IGLV1-44 ZNF724 CNGB1 DCLRE1C C10orf67 BPIFC RP11-401E9.3 CBLL2 LMNTD1 RP11-708L7.9 NDUFA5P11 RBPJP6 GTSF1L BDP1P AC069063.2 NICN1 MAGEA8 RP11-624D20.1 RP11-536P16.5 GSTCD
RP5-1198O20.5 RP11-349G13.3 RP11-639F1.3 RP11-116B19.2 COX6CP17 RP11-641C17.3 RP11-239C9.1 PTCHD1 OR7E102P OSTCP8 MRPS18BP2 ELMO2P1 LINGO4 SNRPGP5 RP11-180P8.5 AC008427.2 RPL34P22 ACSL6 TBC1D32 RP11-763B22.11 RP11-248J23.7 RP11-1006G14.3 MS4A10 RPS3AP33 FBXO40
PCDHGA6 MRPL49P1 STPG1 RP11-479O9.3 TUFMP1 RP11-1275J23.3 RP11-417N10.3 TMEM225 ZNF665 RP11-298C3.2 RP11-758G22.2 C12orf43 RAD51D CTD-2562G15.2 ZNF253 AC092610.12 TNS4 RP3-449O17.1 RP1-300I2.2 HMGN2P31 PDE6A ZNF483 CDH18 ZNF208 KCNK3
AC004076.7 KLC3 LCN15 CYP8B1 ADGRD2 RP11-54F2.1 TDRD15 RP5-1000K24.2 ABCG5 RSPH10B2 IQCH NANOG PRR19 RP11-23E10.4 CROCCP3 ZNF816 MYCBPAP RP11-209A2.1 LL0XNC01-221F2.2 ADARB2 RSPH10B SLC14A2 TDP1 CLDN19 PPIAP16
INSC RP11-152C15.1 DDX25 UBE2Q2P2 RNFT2 DNAAF6 FBXO24 CSTF2 ACSM2A MYNN DMAC2L ADAM3A MRPS17P1 USHBP1 RP11-44D5.1 WNK4 TMEM213 TFF2 SPDYE21 NT5DC3 ZBTB14 AC006539.2 AC012454.4 RP11-889L3.1 ASPA
TERB2 ZNF490 MRAP ZNF875 RBFOX3 HIF3A GPALPP1 APOF LRRTM4 DUS4L KRTAP9-6 ZNF570 INSL6 GVQW1 ZNF123P RP11-203I2.2 CYP4F62P MTRNR2L13 SH2D6 COX6B2 TERB1 TSPAN10 ARSK TCTN1 NPM1P34
PRSS27 KRT8P15 SLC30A2 RP11-260N14.1 RP11-44M6.3 RNF222 RP11-1023L17.1 RP11-111M22.2 GPR4 BCAS3 L1TD1 EFCAB5 RP11-77H9.1 RP11-65E22.2 MANSC1 DNAJC28 RP1L1 HAUS3 HYAL4 RP11-566K19.12 RP11-270M14.1 HTR3B ZNF429 AGBL2 AC069513.1
ZNF766 RP11-460G11.2 SULT2B1 LCLAT1 VSIG1 RP4-809F4.1 ZNF486 AC009967.3 RHBG ZIM3 ZNF215 TMPRSS7 HNRNPCP3 PUS7L RP11-130L8.3 FAM227A ATP5PDP4 LRRC74B AP006285.1 AP006285.2 MCM5 CTC-281F24.3 KCNJ16 NPHP1 RAD52
EEFSEC ZNF80 CA14 TRIM73 ZNF674 ZSCAN4 CDK4P1 SGSM1 WNT9B TLCD4-RWDD3 DELEC1 CEACAM22P CRIPTO3 PMP2 CHRNB4 CTD-2026D20.3 KIF6 PATJ DUSP12 RP11-680E19.1 SLC36A2 CHAF1B RP11-526D8.11 FANCF RP3-415N12.1
EFCAB12 AGMAT CYP2W1 RP11-137N23.1 STMND1 PIGM SIGLEC8 STAG3L5P RP11-515E23.1 RP11-551L14.4 PDE6B E2F3P2 OSTCP1 ZNF595 RASSF9 SPIRE2 CYP17A1 GTF2IRD2 ZNF8 PDE11A GRK6P1 RPL13P2 MYL10 HNRNPA1P55 PPP5D1P

Transcription factor: ZNF681 (zinc finger protein 681)
